MP_IMPAIRED_GRANULOSA_CELL_DIFFERENTIATION
Mus musculus, MSigDB 2026.2.Mm, Mammalian Phenotype Ontology

atypical production of or inability to produce the supporting cells for the developing female gamete in the ovary of mammals; granulosa cells form a single layer around the mammalian oocyte in the primordial ovarian follicle and advance to form a multilayered cumulus oophorus surrounding the ovum in the Graafian follicle

Exact source: MP:0003357

Members (9):
Cebpb, Csf1, Esr1, Foxl2, Ntrk2, Prkaa1, Ptgs2, Sohlh2, Wt1
